SNU685
Homo sapiens, Harmonizome dataset DepMap CRISPR Gene Dependency

cell line derived from endometrium (Cancer Cell Line Encyclopedia)

Link: https://depmap.org/portal/cell_line/ACH-000407
Set type: cell line
Association: gene-cell line associations by sensitivity of cell line to gene knockdown
Measurement: relative cell proliferation

Genes (397):
ARHGAP36, H3-5, PFKP, PAK5, KLHL7, ZBTB38, SLC39A1, OGG1, GH1, SRMS, GMEB1, STS, SYNGR1, HIVEP1, DNAI7, MTUS1, ZYX, DLX1, OR5I1, KIF6, DLX2, ARHGEF28, CLEC14A, ASNSD1, FMR1NB,
ANAPC7, MAP3K6, CNGA4, MAGEB18, OSCP1, NXPH4, NXPE2, STMND1, OR8S1, PRR29, LAG3, ZNF541, ST3GAL6, CELA3A, PELI3, TMEM255B, RNF25, IER2, TRIO, ZACN, SLFN12L, FAM167B, KCTD11, F2R, MYH13,
BDKRB2, ASB14, LIF, PPP1CC, ASB17, VAPA, METTL25, TBC1D30, OR51A7, ZSCAN10, TLR8, MSC, STRC, GPR132, BCLAF3, C11orf24, SEPTIN2, ZNF546, DGKE, SMPDL3B, CNTN1, SGTB, MEX3A, MFAP4, F9,
TNS3, PATE3, C5orf52, IP6K3, TRIM47, TRIQK, ST6GALNAC2, ARHGEF12, LIN7C, MIDN, CDYL, HYI, DNAI3, KRT6A, AGRN, JAML, TRIM67, DNAJC5, CA1, ARHGAP27, LRRC43, KRT34, TGFBR2, ZG16, HACL2,
CFC1, GAMT, FOXK2, PRR15L, LRG1, PIN4, CLDN7, FLVCR2, SSH1, HSD11B1, C2orf72, PCDHA4, SLC16A7, CERT1, RBP4, PRR32, CILK1, SCPEP1, SV2C, UBE2E3, GNG3, STK40, ZC3H15, TBX2, CASP1,
GSTA2, LRRC46, IL12RB2, LONRF3, IL17RA, TUSC2, GPR149, SMAD7, PBX2, DIRAS2, CPNE3, MOBP, CAMK1D, H3C1, ADD2, CPT1A, FSTL4, CASKIN2, NAGLU, CDH13, MRFAP1, BLTP3A, TLCD3B, ACHE, TMEM235,
EDA2R, ITGB4, GNA13, ASPM, TRIM49D1, VWF, SIX1, PPM1E, PRR11, FBXO22, ZNF343, CD80, CEBPA, SOCS3, CIITA, ZFR2, HPF1, IMPG1, BCAR1, CENPX, TMEM221, SH3RF2, TTLL12, FAM89B, ACTN1,
BHMT2, PDLIM7, LYRM2, OR10A7, RAPGEF1, SH3RF1, CAPZA2, DRG2, TMEM125, ATRN, PRTN3, KCNAB2, RMDN1, FHIP2B, SPAG17, PRKCA, TBR1, MS4A6A, MAST2, PCARE, CDKL5, KDSR, RXFP1, PGAP6, ZNF579,
KIF13A, NEURL1B, RCVRN, DNAJC13, RYR1, UST, PRSS38, ITGA1, WBP2, RNF152, PCDHB2, APEX2, ST6GALNAC1, TENM3, FILIP1, NAV1, HUNK, TBC1D2B, TRIM62, EGFLAM, AP1G1, S100A5, MIB1, UBE3D, LOXL1,
TJP2, GALNTL5, CDPF1, ARHGEF33, APIP, ATP7B, MAP1LC3B, JAG1, AMPD2, CYP4A22, LRRC41, KCNE2, ACO1, ITIH2, FGFBP2, CDHR5, CRTC1, APOOL, PMP2, TMEM216, ZNF799, GTF2I, PRKAR2A, ZGRF1, ZFYVE9,
TLR1, MSRA, CEP57L1, PDE6D, ROBO2, COP1, MT3, CYB5R4, RABEP2, CPLANE2, ZNF827, ACTR1B, SIKE1, CCDC112, SPMIP4, CCRL2, MAGEA10, IRF5, TOR1AIP1, ZNF213, GAS1, EBPL, KHDC1L, PDE6G, TAS2R14,
KIF26A, MEIS2, SERF2, TGM1, LRRC45, PSG4, TRAK1, SIRT7, FKBP1A, CHRNA10, METTL21C, NKX6-2, IL17RE, GASK1A, TESMIN, CCDC8, TBX10, TNRC6A, APBB1IP, ELMO2, ALX3, PBX3, MARCHF4, OXLD1, SELENOW,
DLK1, MARCHF10, SPATC1, SLC38A12, CDK5RAP2, OCLN, RNF121, MEGF6, TM9SF4, TANGO2, SUMO3, RHOBTB1, B3GALNT2, OR51I1, TBX3, HNRNPUL2, PAQR9, ASIC1, PALB2, REG3A, MXRA7, NT5C, BORCS5, SAMD4B, BRI3,
H3-3B, TMPPE, CASP10, XKR7, MCIDAS, RBP1, LRFN4, HHIPL2, RNF215, OR6B3, AOC1, NPR2, GPBAR1, TGFBR1, GPATCH2, ACYP2, KBTBD3, LARP1B, FOXJ1, HCN2, SLC35F3, DIRAS3, PCMTD2, SLC6A2, VDAC2,
PGGHG, MAMSTR, BABAM2, SERPINA4, NR1I2, CABP4, RGL4, MAGEB10, STRIP1, CDK3, FAN1, SGK1, PROP1, KANK3, TSPAN12, DNAJC18, VPS4A, TMBIM4, SHISAL2A, COMMD2, TMEM256, OLIG2, HEY2, GSDMD, DET1,
TLR7, LIX1, RBM3, LIPI, CBLN4, BCAM, DHX35, CFAP90, TIFA, PLEKHJ1, TMEM51, ENPP7, LLGL1, ISL2, GRPEL2, HELB, MRPS7, PLAAT2, CES4A, PEX11A, DNAJC19, MEIS1
